Gene list: cardiac atrium development
Species: Homo sapiens
Database: Harmonizome dataset GO Biological Process Annotations 2023
Link: http://amigo.geneontology.org/amigo/term/GO_0003230
Set type: biological process
Association: gene-biological process associations from curated gene annotations
Measurement: association by literature curation

Genes (8):
MDM4, ENG, GJA5, DAND5, NOTCH1, NPHP3, DLL4, ANK2
